Gene set: p130Cas linkage to MAPK signaling for integrins
Species: Homo sapiens
Database: Harmonizome dataset Reactome Pathways 2014
Link: http://www.reactome.org/PathwayBrowser/#/R-HSA-372708
Set type: pathway

Genes (15):
APBB1IP, BCAR1, CRK, FGA, FGB, FGG, FN1, ITGA2B, ITGB3, PTK2, RAP1A, RAP1B, SRC, TLN1, VWF
